Gene class: Elevated expression in Oocytes (cell type (protein)) (part 1 of 2)
Species: Homo sapiens
Database: Human Protein Atlas

Genes (951):
- ABCC1: (cell type enriched, 8662686.5 Intensity)
- ABCC5: (group enriched, 329797.9 Intensity)
- ABHD10: (cell type enhanced, 150228561.3 Intensity)
- ABTB3: (cell type enhanced, 778892.0 Intensity)
- ACTL7A: (cell type enriched, 6305.0 Intensity)
- ACTL8 (actin like 8): (cell type enriched, 1358912.5 Intensity)
- ADAD1: (cell type enriched, 5143998.4 Intensity)
- ADAD2: (cell type enriched, 8897413.4 Intensity)
- ADGRG6: (group enriched, 2374.6 Intensity)
- ADM5: (cell type enriched, 47564.1 Intensity)
- ADSL: (group enriched, 224728943.9 Intensity)
- AEBP2: (group enriched, 221547.9 Intensity)
- AGFG2: (cell type enhanced, 3600960.4 Intensity)
- AKAP11: (cell type enhanced, 3478194.5 Intensity)
- AKAP12: (cell type enhanced, 56251868.7 Intensity)
- AKAP7: (cell type enhanced, 1038489.5 Intensity)
- AKR1B1: (group enriched, 522327534.1 Intensity)
- AKR1B10: (cell type enhanced, 4078458.7 Intensity)
- ALDH1A2: (group enriched, 69559367.2 Intensity)
- ALKAL2: (cell type enriched, 157021.6 Intensity)
- AMHR2: (group enriched, 182091.7 Intensity)
- AMZ1: (cell type enriched, 385550.0 Intensity)
- ANGPTL6: (group enriched, 5054601.0 Intensity)
- ANKRD40CL: (cell type enriched, 58531.6 Intensity)
- ANKRD46: (group enriched, 341593.3 Intensity)
- AP1S2: (cell type enhanced, 995379.9 Intensity)
- APLF: (cell type enhanced, 136446.1 Intensity)
- APPBP2: (cell type enriched, 594331.5 Intensity)
- ARF1: (cell type enriched, 3588.0 Intensity)
- ARG2 (arginase 2): (group enriched, 138872299.7 Intensity)
- ARHGAP6: (group enriched, 2079953.0 Intensity)
- ARHGEF16: (cell type enhanced, 79427875.0 Intensity)
- ARL10: (group enriched, 1242858.2 Intensity)
- ARMC9: (cell type enhanced, 1953770.7 Intensity)
- ARMCX2: (cell type enhanced, 4674093.1 Intensity)
- ASF1A: (cell type enhanced, 209826.2 Intensity)
- ASPSCR1: (cell type enhanced, 17295264.8 Intensity)
- ASTL: (cell type enriched, 4623265.0 Intensity)
- ATAD3C: (cell type enriched, 124986563.1 Intensity)
- ATF6B: (group enriched, 389449.1 Intensity)
- ATG4C (autophagy related 4C cysteine peptidase): (cell type enriched, 2330507.7 Intensity)
- ATP11C: (group enriched, 2252311.8 Intensity)
- AVEN: (group enriched, 1784285.0 Intensity)
- B3GNT4: (group enriched, 21020.2 Intensity)
- BAIAP2L1: (cell type enriched, 27149814.3 Intensity)
- BARD1: (group enriched, 43035.2 Intensity)
- BCAS4: (cell type enriched, 748949.0 Intensity)
- BCL9: (cell type enhanced, 401007.4 Intensity)
- BCO1: (group enriched, 92028.6 Intensity)
- BICD1: (cell type enhanced, 1082473.6 Intensity)
- BIK: (cell type enriched, 66724.0 Intensity)
- BIRC2: (cell type enhanced, 4380040.1 Intensity)
- BLM: (group enriched, 113811.0 Intensity)
- BNC1: (cell type enriched, 109585.6 Intensity)
- BNIP1: (cell type enhanced, 20455867.1 Intensity)
- BNIP2: (cell type enhanced, 2584542.9 Intensity)
- BOK (BCL2 family apoptosis regulator BOK): (group enriched, 2146363.8 Intensity)
- BPGM: (cell type enhanced, 69384406.1 Intensity)
- BRCA1: (group enriched, 122479.0 Intensity)
- BRDT: (cell type enriched, 116847.4 Intensity)
- BRI3: (group enriched, 187465.7 Intensity)
- BRWD1 (bromodomain and WD repeat domain containing 1): (group enriched, 851383.3 Intensity)
- BUB1B: (group enriched, 726238.2 Intensity)
- C11orf58: (cell type enhanced, 4222794.3 Intensity)
- C14orf39: (cell type enriched, 419036.0 Intensity)
- C1orf122: (cell type enhanced, 151044.7 Intensity)
- C1orf50 (chromosome 1 open reading frame 50): (group enriched, 6202827.6 Intensity)
- C2orf69: (cell type enhanced, 3499494.5 Intensity)
- C2orf76: (group enriched, 3107.4 Intensity)
- C6orf52: (cell type enriched, 420856.4 Intensity)
- C9orf40: (cell type enriched, 611115.9 Intensity)
- CACYBP (calcyclin binding protein): (cell type enhanced, 46706090.3 Intensity)
- CAD: (cell type enhanced, 96306653.7 Intensity)
- CALHM2: (cell type enriched, 191512.6 Intensity)
- CAMSAP1: (cell type enhanced, 4228971.6 Intensity)
- CAMSAP3: (group enriched, 13351120.3 Intensity)
- CAPRIN2: (group enriched, 19465452.3 Intensity)
- CARHSP1: (cell type enhanced, 47124925.3 Intensity)
- CARNMT1: (cell type enhanced, 366925.4 Intensity)
- CATSPERG: (cell type enriched, 44841.5 Intensity)
- CBFA2T2 (CBFA2/RUNX1 partner transcriptional co-repressor 2): (group enriched, 607240.4 Intensity)
- CC2D2A: (group enriched, 2672303.9 Intensity)
- CCBE1: (cell type enhanced, 152957.5 Intensity)
- CCDC117 (coiled-coil domain containing 117): (cell type enriched, 2263545.4 Intensity)
- CCDC137 (coiled-coil domain containing 137): (group enriched, 210866.0 Intensity)
- CCDC14 (coiled-coil domain containing 14): (group enriched, 98822.6 Intensity)
- CCDC85B: (group enriched, 1992567.0 Intensity)
- CCDC88C: (group enriched, 27725930.9 Intensity)
- CCNB1IP1: (cell type enriched, 41640667.9 Intensity)
- CCNI: (cell type enriched, 144074.0 Intensity)
- CCNI2: (cell type enriched, 16013120.5 Intensity)
- CCT6B: (group enriched, 139936.6 Intensity)
- CD276: (cell type enhanced, 218277.0 Intensity)
- CD55: (cell type enhanced, 2225655.5 Intensity)
- CDC42EP2: (cell type enriched, 271637.7 Intensity)
- CDC42EP4 (CDC42 effector protein 4): (cell type enhanced, 3476902.4 Intensity)
- CDCA7L: (group enriched, 9609.6 Intensity)
- CDH11: (group enriched, 3661647.3 Intensity)
- CDH17 (cadherin 17): (cell type enriched, 7166904.9 Intensity)
- CDH3: (group enriched, 4944564.9 Intensity)
- CDIN1: (group enriched, 484522.6 Intensity)
- CDK12: (cell type enhanced, 570835.8 Intensity)
- CDK19: (cell type enhanced, 64508.6 Intensity)
- CDK2AP1: (cell type enriched, 33941.3 Intensity)
- CDK3: (cell type enriched, 2988789.7 Intensity)
- CDK5: (group enriched, 15440828.7 Intensity)
- CDK8: (cell type enriched, 1434006.6 Intensity)
- CDNF: (group enriched, 518391.5 Intensity)
- CDR2: (cell type enhanced, 557520.2 Intensity)
- CDRT4: (cell type enriched, 39224.3 Intensity)
- CENPH: (group enriched, 3267495.8 Intensity)
- CENPS: (cell type enhanced, 220898.8 Intensity)
- CENPX: (cell type enriched, 27057.9 Intensity)
- CEP112: (group enriched, 1594070.0 Intensity)
- CEP250: (group enriched, 8076964.9 Intensity)
- CEP55: (group enriched, 646235.0 Intensity)
- CEP63: (group enriched, 973206.5 Intensity)
- CEP68: (group enriched, 624251.0 Intensity)
- CEP72: (cell type enriched, 71691.8 Intensity)
- CEP78: (group enriched, 1474018.3 Intensity)
- CEP85: (cell type enhanced, 40038.5 Intensity)
- CERCAM: (group enriched, 69619.5 Intensity)
- CFAP410: (cell type enhanced, 3965698.2 Intensity)
- CGREF1: (group enriched, 478715.1 Intensity)
- CHD1L: (cell type enhanced, 13744849.1 Intensity)
- CHEK2 (checkpoint kinase 2): (group enriched, 408790.0 Intensity)
- CHFR: (group enriched, 64348.7 Intensity)
- CHKA: (cell type enhanced, 497725.5 Intensity)
- CHPF: (cell type enhanced, 1251660.3 Intensity)
- CHRNA5: (cell type enriched, 971547.8 Intensity)
- CHST12: (cell type enhanced, 55985.9 Intensity)
- CHSY1: (cell type enhanced, 285130.1 Intensity)
- CHTF18 (chromosome transmission fidelity factor 18): (group enriched, 10213626.2 Intensity)
- CHTF8: (group enriched, 42163.1 Intensity)
- CHTOP: (cell type enhanced, 4809185.0 Intensity)
- CIBAR1: (cell type enhanced, 15767481.3 Intensity)
- CILP2: (group enriched, 35528406.8 Intensity)
- CINP (cyclin dependent kinase 2 interacting protein): (cell type enhanced, 3674654.6 Intensity)
- CKS1B (CDC28 protein kinase regulatory subunit 1B): (cell type enriched, 73215.8 Intensity)
- CKS2 (CDC28 protein kinase regulatory subunit 2): (group enriched, 191525.9 Intensity)
- CLTCL1: (group enriched, 212424.5 Intensity)
- CNOT11: (cell type enhanced, 1437734.7 Intensity)
- COL12A1: (cell type enhanced, 389543419.8 Intensity)
- COL14A1: (cell type enhanced, 1719417358.1 Intensity)
- COL16A1: (group enriched, 15072856.8 Intensity)
- COL2A1: (cell type enriched, 1678676.9 Intensity)
- COPS7B: (cell type enhanced, 5226700.6 Intensity)
- COPZ2: (cell type enhanced, 5641092.3 Intensity)
- COXFA4L3: (group enriched, 16643523.4 Intensity)
- CPAP: (cell type enriched, 706658.5 Intensity)
- CPEB1 (cytoplasmic polyadenylation element binding protein 1): (cell type enriched, 18660888.1 Intensity)
- CPOX: (group enriched, 59056696.6 Intensity)
- CPXM1 (carboxypeptidase X, M14 family member 1): (group enriched, 5578303.8 Intensity)
- CPZ (carboxypeptidase Z): (cell type enriched, 665494.8 Intensity)
- CRABP1: (group enriched, 11933221.2 Intensity)
- CREB5: (cell type enriched, 191999.5 Intensity)
- CREM: (cell type enriched, 130763.8 Intensity)
- CRISPLD1: (cell type enriched, 146812.8 Intensity)
- CRYGD: (group enriched, 1078332.7 Intensity)
- CSE1L: (cell type enhanced, 375681675.4 Intensity)
- CSRNP1: (cell type enriched, 72511.9 Intensity)
- CT47A1: (cell type enriched, 141529.7 Intensity)
- CT47A10: (cell type enriched, 141529.7 Intensity)
- CT47A11: (cell type enriched, 141529.7 Intensity)
- CT47A12: (cell type enriched, 141529.7 Intensity)
- CT47A2: (cell type enriched, 141529.7 Intensity)
- CT47A3 (cancer/testis antigen family 47 member A3): (cell type enriched, 141529.7 Intensity)
- CT47A4: (cell type enriched, 141529.7 Intensity)
- CT47A5: (cell type enriched, 141529.7 Intensity)
- CT47A6: (cell type enriched, 141529.7 Intensity)
- CT47A7: (cell type enriched, 141529.7 Intensity)
- CT47A8: (cell type enriched, 141529.7 Intensity)
- CT47A9 (cancer/testis antigen family 47 member A9): (cell type enriched, 141529.7 Intensity)
- CT55: (cell type enriched, 242212.5 Intensity)
- CTNNAL1: (cell type enhanced, 11634560.1 Intensity)
- CTSL: (group enriched, 1466893.2 Intensity)
- CTSO: (cell type enhanced, 165339.0 Intensity)
- CTU2: (cell type enhanced, 270658.1 Intensity)
- CUTC (cutC copper transporter): (cell type enhanced, 16920720.6 Intensity)
- CYP4Z1: (cell type enriched, 14329.7 Intensity)
- DALRD3: (group enriched, 362392.9 Intensity)
- DAZL: (cell type enriched, 227084.6 Intensity)
- DCAF15: (cell type enriched, 1103054.1 Intensity)
- DCAF4L1: (cell type enriched, 1509813.8 Intensity)
- DCBLD1: (group enriched, 54721.6 Intensity)
- DCC: (cell type enhanced, 828359.7 Intensity)
- DCN: (cell type enhanced, 91764954.8 Intensity)
- DCTN6: (cell type enhanced, 514101.9 Intensity)
- DCUN1D3: (cell type enhanced, 104774.1 Intensity)
- DDHD1: (cell type enhanced, 11265758.8 Intensity)
- DDHD2: (cell type enhanced, 15256762.8 Intensity)
- DDX11: (cell type enriched, 913505.3 Intensity)
- DDX4: (cell type enriched, 98147674.9 Intensity)
- DDX43: (group enriched, 2754839.0 Intensity)
- DDX53: (cell type enriched, 13270004.6 Intensity)
- DDX6: (cell type enhanced, 86041067.2 Intensity)
- DEGS2: (cell type enriched, 2427814.3 Intensity)
- DGCR6: (group enriched, 227667.8 Intensity)
- DGKB: (group enriched, 2439774.6 Intensity)
- DGKD: (cell type enriched, 721775.3 Intensity)
- DIAPH2: (cell type enhanced, 15285197.0 Intensity)
- DIAPH3: (group enriched, 2946450.6 Intensity)
- DLGAP5 (DLG associated protein 5): (cell type enriched, 13245803.2 Intensity)
- DNAAF11: (group enriched, 2255284.3 Intensity)
- DNAJB1: (cell type enhanced, 90329820.4 Intensity)
- DNAJB9: (group enriched, 139195.8 Intensity)
- DND1: (cell type enriched, 1102435.9 Intensity)
- DOLPP1: (cell type enhanced, 5284285.7 Intensity)
- DOP1A: (cell type enhanced, 1860528.6 Intensity)
- DPEP3: (cell type enriched, 534047.5 Intensity)
- DPPA3: (cell type enriched, 553151.4 Intensity)
- DSCAM: (cell type enriched, 6801.9 Intensity)
- DSCC1: (group enriched, 1324212.8 Intensity)
- DUS1L: (cell type enhanced, 208170.2 Intensity)
- DUSP16: (group enriched, 1177167.2 Intensity)
- E2F6: (group enriched, 33965.4 Intensity)
- ECD (ecdysoneless cell cycle regulator): (group enriched, 421502.6 Intensity)
- ECM2: (group enriched, 641075.7 Intensity)
- EEF1AKMT1: (group enriched, 105142.1 Intensity)
- EEF1AKMT2: (group enriched, 170690.3 Intensity)
- EFCC1 (EF-hand and coiled-coil domain containing 1): (cell type enriched, 135793.1 Intensity)
- EFL1: (cell type enhanced, 10952617.7 Intensity)
- EGFL7: (cell type enriched, 63700026.6 Intensity)
- EIF4E1B: (cell type enriched, 9843350.7 Intensity)
- EIF4EBP1: (group enriched, 581576.6 Intensity)
- EIF4ENIF1: (cell type enriched, 54491142.7 Intensity)
- ELAPOR2 (endosome-lysosome associated apoptosis and autophagy regulator family member 2): (group enriched, 1131610.9 Intensity)
- ELAVL2 (ELAV like RNA binding protein 2): (group enriched, 41139495.0 Intensity)
- ELK1: (group enriched, 1681315.0 Intensity)
- EMILIN1: (group enriched, 266397747.6 Intensity)
- EMILIN3: (group enriched, 18316288.9 Intensity)
- EMP3: (cell type enhanced, 994164.8 Intensity)
- EMX2 (empty spiracles homeobox 2): (cell type enhanced, 117120.1 Intensity)
- EPHA8: (cell type enriched, 15899.3 Intensity)
- EPHB2: (group enriched, 1255915.4 Intensity)
- EPSTI1: (group enriched, 144462.7 Intensity)
- ERCC6L: (group enriched, 224534.7 Intensity)
- ERCC8 (ERCC excision repair 8, CSA ubiquitin ligase complex subunit): (cell type enriched, 120467.9 Intensity)
- ERFE: (cell type enriched, 160127.0 Intensity)
- ERI1: (cell type enhanced, 1063110.7 Intensity)
- ETNK2: (cell type enhanced, 776016.8 Intensity)
- EXOSC1: (cell type enhanced, 89343.7 Intensity)
- EZHIP: (group enriched, 1947257.2 Intensity)
- FAAP100: (group enriched, 39570.3 Intensity)
- FAM117B: (group enriched, 6459999.9 Intensity)
- FAM131C: (cell type enriched, 30440.7 Intensity)
- FAM151B: (cell type enhanced, 12098.7 Intensity)
- FAM161A: (group enriched, 1575389.8 Intensity)
- FAM178B: (cell type enriched, 414673.5 Intensity)
- FAM199X (family with sequence similarity 199, X-linked): (cell type enriched, 23337.4 Intensity)
- FAM53B: (group enriched, 82231.8 Intensity)
- FAM8A1: (cell type enriched, 9626997.6 Intensity)
- FANCA: (cell type enriched, 1163383.5 Intensity)
- FANCD2: (group enriched, 2337134.2 Intensity)
- FANCE: (group enriched, 165258.7 Intensity)
- FANCI: (cell type enhanced, 2668406.6 Intensity)
- FBRS: (cell type enriched, 2787.1 Intensity)
- FBXO15: (cell type enriched, 5616.2 Intensity)
- FBXO22: (cell type enhanced, 9184398.4 Intensity)
- FBXO45: (cell type enhanced, 771100.9 Intensity)
- FBXW7: (group enriched, 393896.9 Intensity)
- FDFT1: (cell type enriched, 13264751.2 Intensity)
- FDXR: (group enriched, 251335204.3 Intensity)
- FIBIN: (cell type enriched, 231597.9 Intensity)
- FIGLA (folliculogenesis specific bHLH transcription factor): (cell type enriched, 2608557.4 Intensity)
- FIGNL1: (cell type enriched, 158337.1 Intensity)
- FKBP10: (cell type enhanced, 4535581.4 Intensity)
- FKBP6: (cell type enriched, 171137.8 Intensity)
- FKBP7: (cell type enhanced, 18016949.9 Intensity)
- FLYWCH1: (cell type enhanced, 143548.2 Intensity)
- FLYWCH2: (cell type enhanced, 2559484.0 Intensity)
- FMN2: (group enriched, 4480977.2 Intensity)
- FOCAD: (cell type enhanced, 19321029.9 Intensity)
- FOXL2: (group enriched, 2348449.3 Intensity)
- FOXO1 (forkhead box O1): (group enriched, 91820.8 Intensity)
- FOXO4: (group enriched, 180246.3 Intensity)
- FRMD4A: (cell type enhanced, 4528398.1 Intensity)
- FRMD5: (cell type enhanced, 221261.6 Intensity)
- FRS2: (cell type enhanced, 67219.8 Intensity)
- FST: (group enriched, 392519.5 Intensity)
- FZD1 (frizzled class receptor 1): (cell type enhanced, 66076.8 Intensity)
- FZD5: (group enriched, 326325.1 Intensity)
- G6PD: (cell type enhanced, 333662472.4 Intensity)
- GAB2 (GRB2 associated binding protein 2): (cell type enhanced, 1013493.7 Intensity)
- GALNT18: (group enriched, 819423.7 Intensity)
- GAREM1: (group enriched, 523474.1 Intensity)
- GCFC2: (cell type enhanced, 2745720.6 Intensity)
- GDF9: (cell type enriched, 851852.3 Intensity)
- GDI1: (group enriched, 198327218.0 Intensity)
- GEMIN2: (cell type enriched, 2235327.6 Intensity)
- GEMIN8 (gem nuclear organelle associated protein 8): (group enriched, 272729.1 Intensity)
- GET3: (cell type enhanced, 123013676.4 Intensity)
- GET4: (cell type enhanced, 5943563.8 Intensity)
- GFPT2: (cell type enriched, 3594.6 Intensity)
- GFRA3: (cell type enriched, 69607.8 Intensity)
- GGN: (cell type enriched, 26631.5 Intensity)
- GGPS1: (cell type enhanced, 4037374.6 Intensity)
- GIGYF1: (cell type enhanced, 3749466.7 Intensity)
- GKAP1: (group enriched, 885010.9 Intensity)
- GLB1L (galactosidase beta 1 like): (group enriched, 76675.9 Intensity)
- GLCCI1: (cell type enhanced, 2067023.3 Intensity)
- GLMN: (cell type enriched, 12558303.1 Intensity)
- GLRX3: (cell type enhanced, 67586211.1 Intensity)
- GNA12: (cell type enhanced, 944324.9 Intensity)
- GNA14: (cell type enhanced, 123934.8 Intensity)
- GNPDA2: (cell type enhanced, 5330493.4 Intensity)
- GON7: (cell type enhanced, 218264.9 Intensity)
- GPAT2: (cell type enriched, 9578.1 Intensity)
- GPC5: (group enriched, 618663.1 Intensity)
- GPC6: (cell type enhanced, 1918342.5 Intensity)
- GPN3 (GPN-loop GTPase 3): (cell type enriched, 146670.1 Intensity)
- GPRASP1: (group enriched, 149742.7 Intensity)
- GPX1 (glutathione peroxidase 1): (cell type enhanced, 120796165.2 Intensity)
- GREB1L: (group enriched, 910261.4 Intensity)
- GRIK5: (group enriched, 226622.8 Intensity)
- GRN: (group enriched, 756250.6 Intensity)
- GRPEL2: (cell type enriched, 1705323.2 Intensity)
- GSDME (gasdermin E): (cell type enhanced, 8557459.9 Intensity)
- GSE1: (group enriched, 560328.5 Intensity)
- GSTM3: (group enriched, 170057232.5 Intensity)
- GTF2A1L: (cell type enriched, 703251.4 Intensity)
- GTF2H3: (group enriched, 663483.0 Intensity)
- GTSF1: (cell type enriched, 1574328.3 Intensity)
- GUCA1A: (group enriched, 116024.5 Intensity)
- GUCA1ANB-GUCA1A: (group enriched, 116024.5 Intensity)
- H1-6: (group enriched, 2481884.6 Intensity)
- H1-8: (cell type enriched, 802445.9 Intensity)
- HACL1: (cell type enhanced, 12658766.9 Intensity)
- HAPLN3: (group enriched, 2726219.7 Intensity)
- HAUS1: (cell type enhanced, 625381.1 Intensity)
- HAUS2 (HAUS augmin like complex subunit 2): (cell type enriched, 376683.1 Intensity)
- HAUS6: (cell type enhanced, 13831080.6 Intensity)
- HAUS7: (cell type enhanced, 206907.7 Intensity)
- HAUS8: (cell type enhanced, 812148.2 Intensity)
- HBS1L: (cell type enhanced, 17860048.6 Intensity)
- HDAC8: (cell type enhanced, 331054.0 Intensity)
- HDGFL1: (cell type enriched, 32337.3 Intensity)
- HELB: (cell type enhanced, 118855.2 Intensity)
- HENMT1: (cell type enriched, 508777.5 Intensity)
- HERC5: (cell type enriched, 17050355.2 Intensity)
- HEXD: (cell type enhanced, 1336466.9 Intensity)
- HEXIM2: (cell type enriched, 62564.0 Intensity)
- HEYL: (cell type enriched, 782763.4 Intensity)
- HIC2: (cell type enriched, 25488.6 Intensity)
- HIVEP1: (group enriched, 80250.2 Intensity)
- HMCES: (cell type enhanced, 10367620.2 Intensity)
- HMGA2 (high mobility group AT-hook 2): (group enriched, 85682.5 Intensity)
- HPF1: (cell type enhanced, 27097764.2 Intensity)
- HSF2BP: (cell type enriched, 7172.6 Intensity)
- HSP90AA1: (cell type enhanced, 4776250619.7 Intensity)
- HSPA4 (heat shock protein family A (Hsp70) member 4): (cell type enhanced, 196813945.6 Intensity)
- HSPB3 (heat shock protein family B (small) member 3): (group enriched, 6772947.8 Intensity)
- HUS1: (cell type enriched, 85833.8 Intensity)
- ICA1L: (cell type enhanced, 1828712.8 Intensity)
- IFT70B: (group enriched, 2067349.6 Intensity)
- IGF2BP1: (cell type enriched, 20416957.8 Intensity)
- IGF2BP2: (cell type enhanced, 40598943.4 Intensity)
- IGF2BP3: (cell type enriched, 136110153.6 Intensity)
- IGFBP5 (insulin like growth factor binding protein 5): (group enriched, 463046.6 Intensity)
- IGSF10: (cell type enriched, 1025724.8 Intensity)
- IGSF11: (group enriched, 897436.8 Intensity)
- IL10RB: (group enriched, 374826.4 Intensity)
- IL17RC: (group enriched, 3144293.1 Intensity)
- IL3RA: (group enriched, 138313.4 Intensity)
- IMPDH2: (cell type enhanced, 116672408.8 Intensity)
- ING2: (cell type enhanced, 132963.0 Intensity)
- IPO4: (cell type enhanced, 86247085.5 Intensity)
- IQCB1: (cell type enhanced, 6717898.3 Intensity)
- IQGAP3: (cell type enriched, 1380302.3 Intensity)
- IRF2BPL: (cell type enhanced, 55175473.7 Intensity)
- IRF4: (group enriched, 1112419.6 Intensity)
- ISLR: (group enriched, 4730250.8 Intensity)
- ISYNA1: (cell type enhanced, 133205568.7 Intensity)
- JADE1: (group enriched, 170303.8 Intensity)
- JAG1: (group enriched, 392860.4 Intensity)
- JAK2: (cell type enhanced, 1053578.9 Intensity)
- JAKMIP3: (group enriched, 643855.9 Intensity)
- JCAD: (cell type enhanced, 28474024.4 Intensity)
- JMJD4: (cell type enhanced, 69060.9 Intensity)
- JPH2: (group enriched, 12571000.0 Intensity)
- JPH3: (group enriched, 1392749.5 Intensity)
- KATNBL1: (group enriched, 156455.9 Intensity)
- KBTBD4: (cell type enhanced, 443200.8 Intensity)
- KBTBD8: (cell type enriched, 34696.9 Intensity)
- KCTD15: (group enriched, 253302.5 Intensity)
- KCTD3: (cell type enhanced, 125168.4 Intensity)
- KCTD7 (potassium channel tetramerization domain containing 7): (cell type enriched, 88544.5 Intensity)
- KHDC3L: (cell type enriched, 8704080.9 Intensity)
- KHDC4: (group enriched, 118079.7 Intensity)
- KIF14: (group enriched, 69069.4 Intensity)
- KIF15: (group enriched, 244824.7 Intensity)
- KIF26B (kinesin family member 26B): (group enriched, 463151.9 Intensity)
- KIF2C: (group enriched, 1341000.4 Intensity)
- KIF7: (group enriched, 443501.8 Intensity)
- KIT: (group enriched, 9387301.0 Intensity)
- KLHDC8B: (cell type enhanced, 1210897.5 Intensity)
- KLHDC9: (cell type enriched, 1389283.3 Intensity)
- KLHL12 (kelch like family member 12): (cell type enriched, 488218.5 Intensity)
- KLHL18: (cell type enhanced, 2070458.0 Intensity)
- KLHL20: (cell type enriched, 38764.5 Intensity)
- KLHL8: (cell type enhanced, 51121.2 Intensity)
- KNL1: (cell type enriched, 1137984.8 Intensity)
- KNOP1: (cell type enhanced, 795025.6 Intensity)
- KPNA7 (karyopherin subunit alpha 7): (cell type enriched, 5474053.4 Intensity)
- KRT75: (cell type enriched, 22887.3 Intensity)
- KRT85: (group enriched, 1380101.0 Intensity)
- LAMA1: (group enriched, 27566315.7 Intensity)
- LAMA4: (group enriched, 61738876.4 Intensity)
- LAMP5: (group enriched, 941572.2 Intensity)
- LANCL3: (group enriched, 276131.6 Intensity)
- LAS1L: (cell type enhanced, 40912327.7 Intensity)
- LBHD2: (group enriched, 4668.6 Intensity)
- LCMT1: (cell type enhanced, 21780551.5 Intensity)
- LDHAL6A: (cell type enriched, 47487702.4 Intensity)
- LGALS1: (cell type enhanced, 146887719.6 Intensity)
- LGR4 (leucine rich repeat containing G protein-coupled receptor 4): (cell type enhanced, 428088.3 Intensity)
- LHX8: (cell type enriched, 636965.2 Intensity)
- LIN28A: (cell type enriched, 294253.5 Intensity)
- LIN7B: (cell type enhanced, 409323.5 Intensity)
- LMNTD2: (cell type enriched, 321392.0 Intensity)
- LNX2: (group enriched, 72443.1 Intensity)
- LOXL2: (cell type enriched, 2950595.2 Intensity)
- LRPAP1: (cell type enhanced, 79254803.8 Intensity)
- LRRC40: (cell type enriched, 93094152.1 Intensity)
- LRRN4CL: (cell type enriched, 20889.1 Intensity)
- LSM1: (cell type enriched, 12082992.6 Intensity)
- LSM11: (group enriched, 317044.8 Intensity)
- LSM14B: (cell type enriched, 42714352.7 Intensity)
- LSM2: (cell type enhanced, 9902499.9 Intensity)
- LSM3: (cell type enhanced, 31260075.8 Intensity)
- LURAP1L (leucine rich adaptor protein 1 like): (group enriched, 58679.8 Intensity)
- LZTR1: (cell type enriched, 11220383.2 Intensity)
- MAD2L1: (cell type enhanced, 5055526.3 Intensity)
- MAEL: (cell type enriched, 1797877.1 Intensity)
- MAGEB1 (MAGE family member B1): (cell type enriched, 5382636.8 Intensity)
- MAGEB10: (cell type enriched, 7833.3 Intensity)
- MAGEB2: (cell type enriched, 19070782.3 Intensity)
- MAGEC1: (cell type enriched, 475595.2 Intensity)
- MAMLD1: (group enriched, 441011.7 Intensity)
- MAN1C1: (cell type enhanced, 2148321.6 Intensity)
- MAP7D2: (cell type enriched, 118518777.3 Intensity)
- MAP7D3: (cell type enhanced, 2077195.2 Intensity)
- MAPK6: (group enriched, 91430.3 Intensity)
- MB21D2: (cell type enhanced, 1333169.1 Intensity)
- MBTD1 (mbt domain containing 1): (cell type enhanced, 138680.2 Intensity)
- MCF2L2 (MCF.2 cell line derived transforming sequence-like 2): (group enriched, 432787.0 Intensity)
- MCM10: (group enriched, 3984500.7 Intensity)
- MCM2: (group enriched, 31169646.2 Intensity)
- MCM3: (group enriched, 118912819.6 Intensity)
- MCM4: (group enriched, 25289949.2 Intensity)
- MCM5: (group enriched, 125054202.8 Intensity)
- MCM6 (minichromosome maintenance complex component 6): (group enriched, 22430750.2 Intensity)
- MCM7: (group enriched, 58834531.8 Intensity)
- MDM2: (cell type enriched, 60383.4 Intensity)
- MDM4: (group enriched, 91998.7 Intensity)
- MEA1: (group enriched, 373082.3 Intensity)
- MED12L (mediator complex subunit 12L): (group enriched, 137816.8 Intensity)
- MED25 (mediator complex subunit 25): (group enriched, 175385.2 Intensity)
- MED28: (cell type enriched, 2754265.0 Intensity)
- MED6 (mediator complex subunit 6): (group enriched, 574165.9 Intensity)
- MEIOB: (cell type enriched, 383317.8 Intensity)
- METAP1D: (cell type enhanced, 67070.3 Intensity)
- METRN: (group enriched, 1475751.7 Intensity)
- METTL21A: (group enriched, 496432.5 Intensity)
- MFAP2 (microfibril associated protein 2): (group enriched, 264114.4 Intensity)
- MFHAS1: (cell type enhanced, 1231453.9 Intensity)
- MGME1 (mitochondrial genome maintenance exonuclease 1): (cell type enhanced, 460381.0 Intensity)
- MGRN1: (group enriched, 322144.4 Intensity)
- MINAR1 (membrane integral NOTCH2 associated receptor 1): (cell type enriched, 11979530.1 Intensity)
